Disease: head and neck squamous cell carcinoma
Species: Caenorhabditis elegans
Database: Alliance of Genome Resources disease annotations
Description: A head and neck carcinoma that has material basis in squamous cells that line the moist, mucosal surfaces inside the head and neck.
Identifier: DOID:5520
Synonyms: carcinoma of the head and neck; HNSCC; SQUAMOUS CELL CARCINOMA, HEAD AND NECK, SOMATIC; squamous cell carcinoma of the head and neck; squamous cell carcinomas of head and neck; TNFRSF10B-related condition
Parent terms: is a head and neck carcinoma; is a squamous cell carcinoma
Child terms with annotated genes: tongue squamous cell carcinoma (23)
Evidence codes: IEA electronic annotation

Associated genes (55):
- cdc-73 (Cell division cycle protein 73): marker via orthology, IEA based on CDC73 (Hsa)
- cyd-1 (G1/S-specific cyclin-D): implicated via orthology, IEA based on CCND1 (Hsa)
- cyp-14A2 (CYtochrome P450 family): implicated via orthology, IEA based on CYP2D6 (Hsa)
- cyp-14A3 (CYtochrome P450 family): implicated via orthology, IEA based on CYP2D6 (Hsa)
- cyp-14A5 (CYtochrome P450 family): implicated via orthology, IEA based on CYP2D6 (Hsa)
- cyp-23A1 (CYtochrome P450 family): implicated via orthology, IEA based on CYP2C19 (Hsa), CYP2C9 (Hsa), CYP2D6 (Hsa)
- cyp-33A1 (CYtochrome P450 family): implicated via orthology, IEA based on CYP2C19 (Hsa), CYP2C9 (Hsa), CYP2D6 (Hsa)
- cyp-33B1 (CYtochrome P450 family): implicated via orthology, IEA based on CYP2C19 (Hsa), CYP2C9 (Hsa), CYP2D6 (Hsa)
- cyp-33C1 (CYtochrome P450 family): implicated via orthology, IEA based on CYP2C19 (Hsa), CYP2C9 (Hsa), CYP2D6 (Hsa)
- cyp-33C11 (CYtochrome P450 family): implicated via orthology, IEA based on CYP2C19 (Hsa), CYP2C9 (Hsa), CYP2D6 (Hsa)
- cyp-33C12 (CYtochrome P450 family): implicated via orthology, IEA based on CYP2C19 (Hsa), CYP2C9 (Hsa)
- cyp-33C2 (CYtochrome P450 family): implicated via orthology, IEA based on CYP2C19 (Hsa), CYP2C9 (Hsa), CYP2D6 (Hsa)
- cyp-33C3 (CYtochrome P450 family): implicated via orthology, IEA based on CYP2C19 (Hsa), CYP2C9 (Hsa), CYP2D6 (Hsa)
- cyp-33C4 (CYtochrome P450 family): implicated via orthology, IEA based on CYP2C19 (Hsa), CYP2C9 (Hsa), CYP2D6 (Hsa)
- cyp-33C5 (CYtochrome P450 family): implicated via orthology, IEA based on CYP2C19 (Hsa), CYP2C9 (Hsa), CYP2D6 (Hsa)
- cyp-33C6 (CYtochrome P450 family): implicated via orthology, IEA based on CYP2C19 (Hsa), CYP2C9 (Hsa), CYP2D6 (Hsa)
- cyp-33C7 (CYtochrome P450 family): implicated via orthology, IEA based on CYP2C19 (Hsa), CYP2C9 (Hsa), CYP2D6 (Hsa)
- cyp-33C8 (CYtochrome P450 family): implicated via orthology, IEA based on CYP2C19 (Hsa), CYP2C9 (Hsa), CYP2D6 (Hsa)
- cyp-33C9 (CYtochrome P450 family): implicated via orthology, IEA based on CYP2C19 (Hsa), CYP2C9 (Hsa), CYP2D6 (Hsa)
- cyp-33D1 (CYtochrome P450 family): implicated via orthology, IEA based on CYP2C19 (Hsa), CYP2C9 (Hsa), CYP2D6 (Hsa)
- cyp-33D3 (CYtochrome P450 family): implicated via orthology, IEA based on CYP2C19 (Hsa), CYP2C9 (Hsa), CYP2D6 (Hsa)
- cyp-33E1 (CYtochrome P450 family): implicated via orthology, IEA based on CYP2C19 (Hsa), CYP2C9 (Hsa), CYP2D6 (Hsa)
- cyp-33E2 (CYtochrome P450 family): implicated via orthology, IEA based on CYP2C19 (Hsa), CYP2C9 (Hsa), CYP2D6 (Hsa)
- cyp-34A1 (CYtochrome P450 family): implicated via orthology, IEA based on CYP2C19 (Hsa), CYP2C9 (Hsa), CYP2D6 (Hsa)
- cyp-34A10 (CYtochrome P450 family): implicated via orthology, IEA based on CYP2C19 (Hsa), CYP2C9 (Hsa), CYP2D6 (Hsa)
- cyp-34A2 (CYtochrome P450 family): implicated via orthology, IEA based on CYP2C19 (Hsa), CYP2C9 (Hsa), CYP2D6 (Hsa)
- cyp-34A5 (CYtochrome P450 family): implicated via orthology, IEA based on CYP2C19 (Hsa), CYP2C9 (Hsa), CYP2D6 (Hsa)
- cyp-34A6 (CYtochrome P450 family): implicated via orthology, IEA based on CYP2C19 (Hsa), CYP2C9 (Hsa), CYP2D6 (Hsa)
- cyp-34A7 (CYtochrome P450 family): implicated via orthology, IEA based on CYP2C19 (Hsa), CYP2C9 (Hsa), CYP2D6 (Hsa)
- cyp-34A8 (CYtochrome P450 family): implicated via orthology, IEA based on CYP2C19 (Hsa), CYP2C9 (Hsa), CYP2D6 (Hsa)
- cyp-34A9 (CYtochrome P450 family): implicated via orthology, IEA based on CYP2C19 (Hsa), CYP2C9 (Hsa), CYP2D6 (Hsa)
- cyp-35A1 (CYtochrome P450 family): implicated via orthology, IEA based on CYP2C19 (Hsa), CYP2C9 (Hsa), CYP2D6 (Hsa)
- cyp-35A2 (CYtochrome P450 family): implicated via orthology, IEA based on CYP2C19 (Hsa), CYP2C9 (Hsa), CYP2D6 (Hsa)
- cyp-35A3 (CYtochrome P450 family): implicated via orthology, IEA based on CYP2C19 (Hsa), CYP2C9 (Hsa), CYP2D6 (Hsa)
- cyp-35A4 (CYtochrome P450 family): implicated via orthology, IEA based on CYP2C19 (Hsa), CYP2C9 (Hsa), CYP2D6 (Hsa)
- cyp-35A5 (CYtochrome P450 family): implicated via orthology, IEA based on CYP2C19 (Hsa), CYP2C9 (Hsa), CYP2D6 (Hsa)
- cyp-35B1 (CYtochrome P450 family): implicated via orthology, IEA based on CYP2C19 (Hsa), CYP2C9 (Hsa), CYP2D6 (Hsa)
- cyp-35B2 (CYtochrome P450 family): implicated via orthology, IEA based on CYP2C19 (Hsa), CYP2C9 (Hsa), CYP2D6 (Hsa)
- cyp-35B3 (CYtochrome P450 family): implicated via orthology, IEA based on CYP2C19 (Hsa), CYP2C9 (Hsa), CYP2D6 (Hsa)
- cyp-35C1 (CYtochrome P450 family): implicated via orthology, IEA based on CYP2C19 (Hsa), CYP2C9 (Hsa), CYP2D6 (Hsa)
- cyp-35D1 (putative cytochrome P450 cyp-35D1): implicated via orthology, IEA based on CYP2C19 (Hsa), CYP2C9 (Hsa), CYP2D6 (Hsa)
- cyp-36A1 (putative cytochrome P450 CYP36A1): implicated via orthology, IEA based on CYP2C19 (Hsa), CYP2C9 (Hsa), CYP2D6 (Hsa)
- dach-1 (CYtochrome P450 family): implicated via orthology, IEA based on CYP2C19 (Hsa), CYP2C9 (Hsa), CYP2D6 (Hsa)
- ddr-2 (Discoidin domain-containing receptor tyrosine kinase B): marker via orthology, IEA based on DDR2 (Hsa)
- egl-15 (Myoblast growth factor receptor egl-15;receptor protein-tyrosine kinase): implicated via orthology, IEA based on FGFR4 (Hsa)
- F38H4.4 (Tyrosine-protein phosphatase domain-containing protein): implicated via orthology, IEA based on PTPN13 (Hsa)
- F55F8.7 (Protein-tyrosine-phosphatase): implicated via orthology, IEA based on PTPN13 (Hsa)
- ing-3 (Inhibitor of growth protein): implicated via orthology, IEA based on ING1 (Hsa)
- jun-1 (BZIP domain-containing protein;Transcription factor jun-1): implicated via orthology, IEA based on JUNB (Hsa)
- let-23 (Receptor tyrosine-protein kinase let-23;receptor protein-tyrosine kinase): marker via orthology, IEA based on ERBB2 (Hsa); IEA based on ERBB4 (Hsa)
- srp-2 (Serpin domain-containing protein): marker via orthology, IEA based on SERPINE1 (Hsa)
- srp-8 (Serpin domain-containing protein): marker via orthology, IEA based on SERPINE1 (Hsa)
- sta-1 (Signal transducer and activator of transcription 1): implicated via orthology, IEA based on STAT3 (Hsa)
- tcab-1 (WD_REPEATS_REGION domain-containing protein): marker via orthology, IEA based on WRAP53 (Hsa)
- xpc-1 (XPC (Xeroderma Pigmentosum group C) DNA repair gene homolog): implicated via orthology, IEA based on XPC (Hsa)

Further genes annotated to more specific terms (20):
aat-1 aat-2 aat-3 adah-1 atgp-1 atgp-2 cav-1 ced-9 cki-2 F11E6.8 fnci-1 fubl-1 fubl-2 fubl-3 fubl-4 glt-4 K03B8.6 mkk-4 sek-6 sox-2
